Organism: Candida albicans SC5314
Source: Candida Genome Database phenotype annotations

Genes whose perturbation gives this phenotype (2):
- MAD2 (spindle checkpoint protein): null, homozygous diploid, classical genetics PMID:31817479
- TUB1 (alpha-tubulin): null, heterozygous diploid, competitive growth PMID:17604452

Phenotype: resistance to chemicals: decreased (thiabendazole)
Parent terms: is a resistance to chemicals: decreased
